CEBPA human tf ARCHS4 coexpression
Homo sapiens, Enrichr library ARCHS4 TFs Coexp

Set type: genes whose expression correlates most with the named gene across public RNA-seq samples
Resource: http://amp.pharm.mssm.edu/archs4

Genes (299):
ABCD1, ABCG8, ACAA1, ACACB, ACADS, ACADVL, ACO1, ACOT2, ACOX1, ACP5, ACSF2, ACSL1, ACSS2, ADH1B, ADIPOQ, ADIRF, ADORA3, AGPAT3, AIFM2, AL513122.2, ALDH1L1, ALDH2, ALDH3A2, ALDH4A1, AMBP,
ANAPC2, ANGPTL8, ANXA11, AOC3, AP1B1, AP5B1, APCS, APH1A, APOC1, APOC4-APOC2, APOE, AQP7, AQP7P1, ARAP1, ARHGAP4, ARHGEF2, ASGR2, AVPR2, BAHCC1, BARX1, BOK, C14orf180, C1orf115, C1QA, C1QC,
C2, C5, CACNA2D4, CAMK1, CARD9, CAT, CCR1, CD302, CD36, CD4, CD68, CEBPB, CEBPD, CERS2, CES1, CFD, CHRDL1, CIDEA, CIDEC, CITED4, CLCN7, CLUH, CORO1B, CPT1A, CREG1,
CSF1R, CTDSP1, CTSD, CTSZ, CYBA, CYP27A1, CYP4F12, DGAT1, DGAT2, DNM2, DOCK2, DPP7, ECHDC3, EFHD2, EMILIN2, EML3, ENGASE, EPHX1, ESRRA, F2, FABP4, FAH, FAM78A, FASN, FBXW5,
FCGRT, FERMT3, FES, FETUB, FP325317.1, FPR3, FURIN, FUT4, FZD4, G0S2, GAA, GAK, GFI1, GJB1, GLUD1, GLYCTK, GNAI2, GNB2, GOLGA8N, GPAM, GPD1, GPIHBP1, GPX1, GPX4, GRAMD4,
GRB2, GRINA, GRK2, GRN, GSDMD, GSTK1, HK3, HNF4A, HNMT, IFI30, IL17RA, IL6R, IMPDH1, IRF5, IRX6, ITGAM, ITGB2, ITIH1, KCNAB2, KCNK13, KCNQ1, KHNYN, KIAA0930, KIAA2013, KLF13,
KLF16, LAIR1, LAMP1, LDHD, LEP, LGALS12, LGALS9, LIPE, LPL, LRP3, LVRN, MAN2B1, MAOA, MAP3K11, MAPKAPK2, ME1, MEF2D, MFSD1, MGAT1, MGLL, MLXIPL, MRAP, MST1, MTARC1, MTARC2,
MYO15B, MYO9B, NAGA, NAGLU, NAPRT, NCF4, NCKAP1L, NPL, NR1H3, NR1H4, NRROS, NUCB1, OGFR, OS9, OXER1, P2RY2, P4HB, PAH, PALMD, PARVG, PC, PCK2, PCOLCE2, PCYT2, PDXK,
PKN1, PLCB2, PLEKHO2, PLIN1, PLIN4, PLXND1, PNPLA2, POR, PPARG, PPM1M, PPP1R12C, PPP6R1, PPT1, PRKCD, PROC, PSAP, PYGL, RAB20, RAB5C, RAB7B, RAPGEF1, RARRES2, RBP4, RETSAT, RHOG,
RNASE2, RNH1, RNPEP, RNPEPL1, RPS6KA1, RPS6KA4, RXRA, SDF4, SELENOP, SEMA3G, SEPHS2, SERPINA1, SERPINF2, SGK2, SH3BP1, SIGLEC9, SIRPA, SLC15A3, SLC17A9, SLC25A1, SLC2A2, SLC2A4RG, SLC36A1, SLC38A10, SLC43A1,
SLC49A3, SLC66A2, SLC75A1, SLC7A10, SLCO2B1, SPI1, STAB1, STAT6, STBD1, STK40, STXBP2, SUN2, SYK, TALDO1, TBC1D2B, TBC1D9B, TCIRG1, TFEC, THRSP, TIFAB, TIMP4, TMEM127, TMEM164, TMEM176A, TMEM259,
TMEM37, TMT1A, TNFRSF14, TNFRSF1A, TNFSF13, TNS1, TOM1, TPCN1, TPP1, TRARG1, TREM2, TRPM2, TST, TTC7A, TYK2, TYROBP, UGT2B4, UPF1, USF2, VASP, WDR81, ZBTB7B, ZDHHC3, ZYX
